BCL6 (BCL6 transcription repressor)
Homo sapiens, ChEA3 tissue library, adipose

Content: genes co-expressed with the factor in samples of this tissue

Co-expressed genes (300):
ECHDC2, SEC31B, NXF1, PLA2G6, MT-ND4L, MTATP6P1, RBPMS, EPB41L1, NEIL1, GSDMB, HDAC6, TRARG1, GABBR1, YBX2, ALS2CL, GABRE, CDH23, MAPT, JMJD7-PLA2G4B, TNS2, NSUN5P1, MLXIPL, KAT2A, RBM6, CNTFR,
DCAF5, PAN2, PHKA2, SLC25A28, ADCY6, CALCOCO1, ADCY4, CSAD, AQP7, HSPB6, RALGDS, MAN2A2, TMEM198B, PPP1R3E, COQ8A, NDRG2, SFSWAP, MAOB, TRIP10, TAL1, MKNK1, IL3RA, TESK1, HECTD3, PILRB,
CD40, FAM229A, KLF8, ESAM, SERPING1, TTLL3, TMEM132C, MCAM, NPIPB3, NOTCH4, CDH5, HSF4, EPHX1, RGL2, MLLT6, SCN4B, RGS11, GRK3, PIK3C2B, PPP1R13B, PYROXD2, NRBP2, PTPN18, PARP6, ARHGAP27,
CHKB, SCN4A, TCF7L1, ACCS, EZH1, INTS3, APOL3, DIPK2B, PHYKPL, CRTC2, ASPNAT, SH2D3C, ADRA2A, PRPF3, ACKR1, POU6F1, NPIPB5, LY6G5B, PDE8B, GNAL, TMEM63A, RAPGEF3, IL18BP, EGFL8, ESYT1,
MT-ND4, HSPB7, CIDEB, SRRM2, TRIM52, MT-ATP6, MT-ND2, IGF1, PRELP, STAT5A, VIPR1, ZNF862, TBC1D17, MTMR9LP, ENGASE, SMARCC2, RBPMS2, PER1, SH3GL1P3, SNN, CPNE2, CD34, LENG8, VEGFB, TMEM74B,
MGLL, HCG4P11, CBX7, MT-ND6, TNFSF12, CTIF, UBAP1L, ROBO4, APOD, GSTM2, GJA4, SLC1A3, FAM107A, FAM156A, CPM, PNPLA2, IKZF4, BTNL9, SCARF1, INO80E, ALPK3, STAT5B, TJP2, DGAT1, SLC6A16,
PHC1, YY1AP1, EPHX2, GNG7, POGZ, FHIP1B, SLC29A1, TRIM66, KCNIP2, ICAM2, CLK2, SH2B1, LUC7L, CRYAB, UPF3A, SOX13, PPP1R1A, ALAD, SEPTIN4, TSPAN18, CLU, CYTH1, LHFPL6, XAF1, HOXB3,
DMTN, MT-ATP8, MAPK3, FBXW4, SLC19A3, SPNS2, MBD6, MOB3C, GIMAP1, TINAGL1, AC255361.1, MYO1C, S1PR1, SLC7A6OS, MT-CYB, SYVN1, DAB2IP, SEC14L1, ALDH2, AMY2B, GPIHBP1, TUBG2, GDPD5, ZNF385A, TIE1,
MCF2L, THPO, PNPLA7, CALB2, PIGZ, SYNPO, TMUB2, ADGRG1, RP11-231C14.4, DCST2, ZMIZ2, SIDT2, FRMD1, MMRN2, FLT1, PCDH1, INHBB, DHRS3, POU2AF3, MT-CO1, ABLIM3, DOC2B, GSE1, STK40, MTARC1,
MYO15B, STARD8, TTC31, SUN1, ARHGEF15, ANKS1A, CAPN11, CACHD1, GPRC5B, POPDC2, APBB3, MYH14, HOOK2, CDK5RAP3, AFDN, MLKL, FLOT1, CCNL2, MYLIP, ARHGEF7, RIPK3, ADCYAP1R1, MT-ND5, NPIPB11, PLVAP,
FAM193B, PARM1, SRSF4, CENATAC, HLF, ZBED3, HOXD4, YJEFN3, RP11-644F5.10, PLEKHA7, HPSE2, JAM2, PHF2, RP11-96C23.11, DMAP1, PKD1L2, ADGRF5, PTPRM, GORASP1, CWC25, TPO, FAXDC2, TDRD10, LAS1L, DAPK2,
SP2, GRIPAP1, PLIN5, SNRNP70, SCMH1, FGFR1, RP11-693N9.2, GBP4, PODN, TAF1C, HIP1, MMP28, ACSS3, CCDC88C, CPSF7, MATCAP1, ITSN1, RAI2, SRRM1, CBFA2T3, NUP214, HSPA12B, LIPE, RP11-206L10.2, FAM156B
